GO term: negative regulation of lipoprotein lipase activity
Species: Mus musculus
Database: Gene Ontology annotations
Description: Any process that stops or reduces the activity of the enzyme lipoprotein lipase.
Identifier: GO:0051005
Synonyms: down regulation of lipoprotein lipase activity; down-regulation of lipoprotein lipase activity; downregulation of lipoprotein lipase activity
Parent terms: is a negative regulation of lipase activity
Aspect: biological process
Evidence codes: IDA direct assay; TAS traceable author statement

Genes annotated directly (2):
- Angptl4 (angiopoietin-like 4): involved in, IDA PMID:12401877
- Angptl8 (angiopoietin-like 8): involved in, TAS PMID:22809513
